# PRRX2 human tf ARCHS4 coexpression

Organism: Homo sapiens
Source: Enrichr library ARCHS4 TFs Coexp
Set type: genes whose expression correlates most with the named gene across public RNA-seq samples
Resource: http://amp.pharm.mssm.edu/archs4

Genes (299):
CYB5R3, EFEMP2, AFAP1, UBTD1, ZCCHC24, PCDHGB5, RCN3, LAMC1, PRRX1, PSG5, FSTL1, HTRA1, CHPF, FRMD6, LRP1, PODN, FKBP9, ADAM33, CREB3L1, TIMP2, COL8A1, PDGFRA, LZTS2, DAB2, TAGLN,
SNX9, FBLN1, OXTR, LOXL2, ITGA11, ADAMTS2, CLMP, IGFBP6, SOD3, AMOTL2, TMEM184B, TMEM119, MYLK, FGF7, TSPAN4, PARVA, LGALS1, VEGFC, CKAP4, PTK7, QSOX1, EVA1B, DDR2, ISLR, MRC2,
HEG1, GNG12, RAB34, ACKR4, ARHGAP23, STC2, GPC1, CEMIP, GALNT5, ALDH1L2, CERCAM, C1S, IGFBP4, ACTN1, SORBS3, CNOT12, CALD1, BCL2L12, LMF2, LMNA, COL12A1, APCDD1L, MEGF6, GREM2, SH3GL1,
MMP2, TRAM2, KANK2, ATP8B2, FAM180A, TBX3, SDF4, CD248, RAB23, NGF, SH3BP4, COL5A2, SPARC, FBN1, GAS6, LOX, CD276, MEDAG, MMP14, OSR2, SHC1, TRIP6, IL1R1, ARHGEF17, DKK3,
TPM4, ADAMTS1, P4HA2, SNED1, CCN2, SEC61A1, RHBDF1, TUBB6, ABL1, SERPINE2, COL6A1, CPZ, CAV1, NFATC4, CALU, SSC5D, CDK2AP1, TMEM47, OSMR, TGFBI, PCDH18, LOXL1, ADGRA2, TRIOBP, CLDN11,
SERPINH1, LPAR1, IER5L, COPZ2, WNT2, HDLBP, ITGBL1, GPR176, P4HB, BMP1, CTSK, EVC, PRSS12, ITGB1, YAP1, THBS1, SELENON, LTBP2, IGFBP3, GAS1, COL1A2, PLOD1, CRIM1, TBX5, NID2,
SLC35G3, SNAI2, BGN, KIRREL1, LAMA4, SYDE1, GPX8, CTHRC1, RP11-1166P10.1, CCN1, NDST1, KDELR3, KDELR2, CYTH3, CD81, CAVIN3, AHRR, LRRC32, THBS2, LRRC15, CLDN16, FBLN2, TNFRSF11B, PTX3, MKX,
BDKRB2, PAMR1, CDR2L, CCDC80, RECK, SMPD1, TWIST1, P3H1, LAMB2, P3H3, CAVIN1, SLIT3, SH2D4A, ELN, EMILIN1, ANTXR1, FKBP10, NT5E, ADM, FOXD1, MYL9, XG, MARVELD1, RSPO4, LIMA1,
MXRA5, PTGIS, TNFRSF12A, RP11-989E6.13, LTBP1, RRAS, C1R, LAYN, CRTAP, ALPK2, PDGFRB, MYO1C, NEK7, ITGA5, MFAP4, SULF1, NBL1, GLIS2, JCAD, COL6A3, SELENOM, SCARA3, ECM1, AEBP1, A4GALT,
FN1, ACAN, PCOLCE, MXRA7, FAM114A1, GREM1, RAB11FIP5, ADAMTSL1, IFITM3, WNT5B, POFUT2, CD151, B3GNT9, NIBAN2, FGF5, PCDHGA12, FERMT2, ANGPTL2, TEAD3, RARG, CPXM2, MRGPRF, COL1A1, THY1, B4GALT2,
LAMB1, COL5A1, MFGE8, SLC39A13, MXRA8, DKK1, EHD2, FZD2, C12orf75, BCAR1, PXDC1, CDH11, SCARF2, ATP2B4, TWIST2, ATOH8, PDLIM7, CITED2, TRNP1, PXDN, CLIC4, MYOF, PHLDA3, TDRD10, EXT1,
CYBRD1, RRBP1, ITGB5, MFAP5, TGFB1I1, FBLN5, DCN, TERT, TWSG1, EXT2, AC090094.1, COL6A2, MAP3K6, PLPP3, COL16A1, SVEP1, RNH1, ATP10A, LUM, CCND1, TAX1BP3, ZNF469, LTBR, SH3PXD2A
